Organism: Homo sapiens
Source: ChEA3 tissue library, lymphatic
Content: genes co-expressed with the factor in samples of this tissue

Co-expressed genes (300):
ZNF813 ZNF765 TMF1 TAF1 GANC ZNF417 LINC01347 IPO5P1 ZC3H6 DET1 TULP4 ZNF28 GPATCH2L ZNF383 THUMPD3 LRIG2 WHAMMP3 RBM12B TTBK2 PUS7L HLA-L ZNF605 ZNF761 DMAC2L RP11-1023L17.1
ZRANB1 GTF2IP12 ZNF345 ZNF701 ACSM3 HNRNPU SUGT1P2 PARG HMBOX1 STK4 LCOR ZNF529 SPOPL SLC25A51 TAB3 TMEM260 ZNF785 POLR1HASP RCAN3 CREB1 ZFP90 RP1-283E3.4 ZNF845 KCNJ13 LIMD1
KIF27 STXBP4 R3HDM2 RP11-345P4.6 RAB11FIP2 FBXW8 CCDC200 RP11-177B4.1 FBXO24 C2orf92 ZNF891 SLC9A7 GTF2IP7 LASP1NB PPFIA1 PCDHGA1 USP3 ZNF550 LRRC37BP1 ZNF154 CSNK1G1 RIC1 LRRC37A ZFY MLYCD
GNRHR NBPF12 PARGP1 CH17-472G23.2 TAOK1 LRRC8B GUSBP1 PDPK2P RP11-10O17.1 PKD2L2 CCDC150P1 PGGT1B BCLAF3 PDXDC2P RP11-274B21.13 SMIM8 CECR7 OBI1 CCDC180 TMEM191C RP11-504P24.3 ERCC4 GAN DCP1A RBM4B
FER1L5 ANKRD20A5P ZNF626 RPL23AP1 LINC00680 RP11-295P9.13 GCC2 EAF1 ROCK1 TPTE2P2 SLC68A1 RP11-274B21.2 FDPSP7 PSPC1 ZNF717 RBBP4P2 RP11-611O2.3 ALG14 METTL15 PPP1R9B BMS1 ZNF137P BMS1P4 RP11-894J14.5 WDR89
AC005154.7 TAC4 RP11-458D21.5 HERC2P4 MATN1 ZKSCAN2 ZSCAN32 NKAPP1 ZNF518A AC007875.2 AMZ1 LMLN RP11-646I6.3 BRI3BP INCA1 ZBTB35 PIGL RP11-58E21.1 OR2C3 PDPR RP5-1021I20.4 RPL23AP87 CROCCP3 EIF4ENIF1 NBPF11
RP11-252A24.2 ZCCHC18 ZC3H10 CTD-2666L21.1 AC004381.8 RP11-50E11.2 GPR79P CASP8AP2 XX-CR54.1 PIGBOS1 RP11-495P10.10 GFOD3P AF011889.5 AC009120.3 RP11-15H20.8 CSNK2A1 NT5C1B TRIM17 ZMYM4 EIF2AK3 SLC71A3P TMC3 NBPF1 CSPG4P10 LINC00674
AC096579.13 ERVMER34-1 RP11-505K9.4 CCDC32 LRRC37A17P BANP CCDC148 PFN1P6 SCAMP1 SUGT1P3 AC010980.2 ACBD3 RPL23AP34 RBM5 AC010547.9 SDHAP1 STRIP1 HAPSTR1 SLC25A24P1 RNY4P13 AKAP13 SLC30A5 RP11-574K11.31 DNAL1 ZNF519
HCG22 CCDC192 RP11-55J15.2 JRK RP11-43F13.1 AC093642.5 MRPS31P5 OR7E126P ZFAT ADAM20P1 RP11-574E24.3 IL9RP3 CCDC196 MRPL35P3 KRAS TBC1D14 BPIFB9P PFN1P3 RP11-382B18.5 PPP1R2P1 ALX3 XX-FW81066F1.2 PPP1R2 ZNF718 INSL6
RP11-453E17.3 RP13-210D15.9 PDZK1P1 ANKRD18CP ZNF705EP FAM149B1 C16orf82 RP11-353N4.5 OR5BK1P RP11-6B6.3 RP11-402G3.3 SCAND2P C10orf143 MICE TIMM23B VMA12 TPTE RP11-84A14.6 RFX4 RP11-402G3.5 ALG1L2 RP11-343C2.7 AC016582.2 RP11-23J9.6 DEFB109D
IFT38 SMG1P6 RP11-1277A3.2 SUGT1 TRGV2 SEPTIN14P19 TEX21P SRP54-AS1 ZNF141 RP11-128B16.5 KDM4A RP13-33H18.1 TRGV1 ZDHHC4 ADAM7 ZC3H12B TMEM161B AC007272.3 RP5-937E21.8 CST13P TUBA3C ACYP2 GS1-114I9.3 DLEU1 DCAF8L2
CXorf51B PKD1L3 TANGO6 PCBP2P1 HCG27 XXBAC-BPG32J3.20 RPS21P4 RP11-407P15.1 RP11-113D6.10 HSFY2 MRPS31P4 OR7E47P INHCAP CTD-2311M21.2 SLCO5A1 UHRF2P1 VPS11 RP11-23J9.7 SLC35A3 CTD-2547E10.6 AC005779.2 CD99P1 PSPC1P1 RP11-27I1.4 AGAP5

Transcription factor: ZNF525 (zinc finger protein 525)
